Gene list: MP_SHORT_COCHLEAR_OUTER_HAIR_CELLS
Species: Mus musculus
Database: MSigDB 2026.2.Mm, Mammalian Phenotype Ontology
Description: reduced height of the sensory cells of the organ of Corti which are in synaptic contact with sensory as well as efferent fibers of the auditory nerve
Exact source: MP:0004466

Members (6):
Myo7a, Pou1f1, Slc26a5, Thrb, Ucn, Ush1g
